GO term: endopeptidase inhibitor activity
Species: Mus musculus
Database: Gene Ontology annotations
Description: Binds to and stops, prevents or reduces the activity of an endopeptidase.
Identifier: GO:0004866
Parent terms: is a peptidase inhibitor activity; is a endopeptidase regulator activity
Child terms with annotated genes: serine-type endopeptidase inhibitor activity (126); cysteine-type endopeptidase inhibitor activity (51); metalloendopeptidase inhibitor activity (14); aspartic-type endopeptidase inhibitor activity (9)
Aspect: molecular function
Evidence codes: IBA biological aspect of ancestor; IDA direct assay; IEA electronic annotation; ISO sequence orthology

Genes annotated directly (13):
- A2m (alpha-2-macroglobulin): enables, IEA; IBA; ISO
- Ahsg (alpha-2-HS-glycoprotein): enables, IBA
- Mug1 (murinoglobulin 1): enables, IEA; IBA
- Mug2 (murinoglobulin 2): enables, IEA; IBA
- Mug5 (murinoglobulin 5): enables, IEA; IBA
- Pzp2 (PZP alpha-2-macroglobulin like 2): enables, IDA PMID:5559967; IEA; IBA
- Reck (reversion-inducing-cysteine-rich protein with kazal motifs): enables, IDA (has input Mmp14) PMID:11747814; IDA (has input Mmp2) PMID:11747814; IDA (has input Mmp9) PMID:11747814; ISO; 2 more
- Slpi (secretory leukocyte peptidase inhibitor): enables, IDA PMID:12526812; IEA; ISO
- Smr2 (submaxillary gland androgen regulated protein 2): enables, IBA; ISO
- Smr2l (submaxillary gland androgen regulated protein 2 like): enables, IBA
- Smr3a (submaxillary gland androgen regulated protein 3A): enables, IBA
- Stfa1 (stefin A1): enables, IDA PMID:16831429; IEA
- Stfa2 (stefin A2): enables, IDA PMID:16831429; IEA

Genes annotated directly: enables, ISO (12):
- Pcsk5 (proprotein convertase subtilisin/kexin type 5)
- Cst3 (cystatin C)
- Serpina1e (serine (or cysteine) peptidase inhibitor, clade A, member 1E)
- Serpina1a (serine (or cysteine) peptidase inhibitor, clade A, member 1A)
- Thbs1 (thrombospondin 1)
- Serpine1 (serine (or cysteine) peptidase inhibitor, clade E, member 1)
- Serpina1c (serine (or cysteine) peptidase inhibitor, clade A, member 1C)
- Gbp2 (guanylate binding protein 2)
- Uchl5 (ubiquitin carboxyl-terminal esterase L5)
- Serpina1b (serine (or cysteine) preptidase inhibitor, clade A, member 1B)
- Gbp2b (guanylate binding protein 2b)
- Serpina1d (serine (or cysteine) peptidase inhibitor, clade A, member 1D)

Genes annotated directly: enables, IEA (22):
- Cst5 (cystatin D)
- Cstdc6 (cystatin domain containing 6)
- Hrg (histidine-rich glycoprotein)
- Csta3 (cystatin A family member 3)
- Spint5 (serine protease inhibitor, Kunitz type 5)
- Spint3 (serine peptidase inhibitor, Kunitz type, 3)
- Psmf1 (proteasome (prosome, macropain) inhibitor subunit 1)
- Csta2 (cystatin A family member 2)
- A2ml1 (alpha-2-macroglobulin like 1)
- Stfa3 (stefin A3)
- AI182371 (expressed sequence AI182371)
- C4b (complement C4B)
- Cstdc4 (cystatin domain containing 4)
- Col6a3 (collagen, type VI, alpha 3)
- Cstdc5 (cystatin domain containing 5)
- Stfa2l1 (stefin A2 like 1)
- C4a (complement C4A)
- Fetub (fetuin beta)
- Cd109 (CD109 antigen)
- C3 (complement component 3)
- Hc (hemolytic complement)
- Csta1 (cystatin A1)

Genes annotated directly: enables, IEA; ISO (6):
- Gbp5 (guanylate binding protein 5)
- Cstb (cystatin B)
- Serpinf2 (serine (or cysteine) peptidase inhibitor, clade F, member 2)
- Pcsk1n (proprotein convertase subtilisin/kexin type 1 inhibitor)
- Usp14 (ubiquitin specific peptidase 14)
- Furin (furin, paired basic amino acid cleaving enzyme)

Further genes annotated to more specific terms (160):
Agrn, Agt, Ambp, Anxa2, Aplp2, App, Arrb1, Bin1, Birc6, Bst2, Capn2, Cast, Col28a1, Col7a1, Crb2, Crim1, Csn2, Cst11, Cst12, Cst13, Cst6, Cst7, Cst8, Cst9, Cstdc1,
Cstdc2, Cstl1, Ctla2b, Eppin, Fst, Gapdh, Gapdhrt, Gapdhrt2, Gm10267, Gm36368, Itih1, Itih2, Itih3, Itih4, Itih5, Itih6, Kng1, Kng2, Ltf, Lxn, Mansc4, Mims1, Naip1, Naip2, Naip5,
Naip6, Naip7, Ngf, Ngp, Nlrp2, Nol3, Papln, Prnp, Pttg1, Rarres1, Serpina10, Serpina11, Serpina12, Serpina16, Serpina1f, Serpina3a, Serpina3b, Serpina3c, Serpina3f, Serpina3g, Serpina3i, Serpina3j, Serpina3k, Serpina3m, Serpina3n,
Serpina5, Serpina6, Serpina7, Serpina9, Serpinb11, Serpinb12, Serpinb13, Serpinb1a, Serpinb1b, Serpinb1c, Serpinb2, Serpinb3a, Serpinb3b, Serpinb3c, Serpinb3d, Serpinb5, Serpinb6a, Serpinb6b, Serpinb6c, Serpinb6d, Serpinb6e, Serpinb7, Serpinb8, Serpinb9, Serpinb9b,
Serpinb9c, Serpinb9d, Serpinb9e, Serpinb9f, Serpinb9g, Serpinb9h, Serpinc1, Serpind1, Serpine2, Serpine3, Serpinf1, Serping1, Serpinh1, Serpini1, Serpini2, Slco1a7, Slco1a8, Slco5a1, Slco6d1, Snca, Sorl1, Spink1, Spink10, Spink12, Spink14,
Spink2, Spink4, Spink5, Spink6, Spink7, Spint1, Spint2, Spint4, Spock1, Spock2, Spock3, Tfpi, Tfpi2, Timp1, Timp2, Timp3, Timp4, Wap, Wfdc11, Wfdc12, Wfdc13, Wfdc15a, Wfdc15b, Wfdc16, Wfdc18,
Wfdc2, Wfdc21, Wfdc3, Wfdc6a, Wfdc6b, Wfdc8, Wfdc9, Wfikkn1, Wfikkn2, Xiap
